resistance to chemicals: increased (cantharidin)
Saccharomyces cerevisiae S288C, Saccharomyces Genome Database phenotype annotations

Parent terms: is a resistance to chemicals: increased

Genes whose perturbation gives this phenotype (6):
- PSD1 (phosphatidylserine decarboxylase 1): null, classical genetics, increased resistance towards the cytotoxic effects of cantharidin PMID:33999504
- CRG1 (S-adenosylmethionine-dependent methyltransferase): overexpression, classical genetics PMID:18622389
- UBX4 (Ubx4p): null, heterozygous diploid, growth in liquid medium PMID:23531409
- PDR5 (ATP-binding cassette multidrug transporter PDR5): overexpression, classical genetics, large increase in resistance to cantharidin PMID:33770579
- MSN4 (stress-responsive transcriptional activator MSN4): reduction of function, systematic mutation set PMID:34663920
- RPB2 (DNA-directed RNA polymerase II core subunit RPB2): reduction of function, systematic mutation set PMID:34663920
